Organism: Homo sapiens
Source: Harmonizome dataset HMDB Metabolites of Enzymes
Set type: metabolite
Association: protein-metabolite associations by manual literature curation
Measurement: association by literature curation

Genes (43):
- B3GALT4 (beta-1,3-galactosyltransferase 4)
- B3GALT5 (beta-1,3-galactosyltransferase 5)
- B3GNT5 (UDP-GlcNAc:betaGal beta-1,3-N-acetylglucosaminyltransferase 5)
- CD1A (CD1a molecule)
- CD1B (CD1b molecule)
- CD1C (CD1c molecule)
- CD1D (CD1d molecule)
- CD1E (CD1e molecule)
- CPTP (ceramide-1-phosphate transfer protein)
- GBA2 (glucosylceramidase beta 2)
- GBGT1 (globoside alpha-1,3-N-acetylgalactosaminyltransferase 1 (FORS blood group))
- GLTP (glycolipid transfer protein)
- GLTPD2 (glycolipid transfer protein domain containing 2)
- GM2A (ganglioside GM2 activator)
- GPAA1 (glycosylphosphatidylinositol anchor attachment 1)
- LBP (lipopolysaccharide binding protein)
- NEU3 (neuraminidase 3)
- NPC2 (NPC intracellular cholesterol transporter 2)
- PIGA (phosphatidylinositol glycan anchor biosynthesis class A)
- PIGB (phosphatidylinositol glycan anchor biosynthesis class B)
- PIGC (phosphatidylinositol glycan anchor biosynthesis class C)
- PIGF (phosphatidylinositol glycan anchor biosynthesis class F)
- PIGG (phosphatidylinositol glycan anchor biosynthesis class G (EMM blood group))
- PIGH (phosphatidylinositol glycan anchor biosynthesis class H)
- PIGK (phosphatidylinositol glycan anchor biosynthesis class K)
- PIGL (phosphatidylinositol glycan anchor biosynthesis class L)
- PIGM (phosphatidylinositol glycan anchor biosynthesis class M)
- PIGN (phosphatidylinositol glycan anchor biosynthesis class N)
- PIGO (phosphatidylinositol glycan anchor biosynthesis class O)
- PIGP (phosphatidylinositol glycan anchor biosynthesis class P)
- PIGQ (phosphatidylinositol glycan anchor biosynthesis class Q)
- PIGS (phosphatidylinositol glycan anchor biosynthesis class S)
- PIGT (phosphatidylinositol glycan anchor biosynthesis class T)
- PIGU (phosphatidylinositol glycan anchor biosynthesis class U)
- PIGV (phosphatidylinositol glycan anchor biosynthesis class V)
- PIGW (phosphatidylinositol glycan anchor biosynthesis class W)
- PIGX (phosphatidylinositol glycan anchor biosynthesis class X)
- PIGY (phosphatidylinositol glycan anchor biosynthesis class Y)
- PIGZ (phosphatidylinositol glycan anchor biosynthesis class Z (Gwada blood group))
- PLEKHA8 (pleckstrin homology domain containing A8)
- PLEKHA8P1 (pleckstrin homology domain containing A8 pseudogene 1)
- ST3GAL5 (ST3 beta-galactoside alpha-2,3-sialyltransferase 5)
- ST8SIA1 (ST8 alpha-N-acetyl-neuraminide alpha-2,8-sialyltransferase 1)

Gene list: Ganglioside GM1 (d18:0/20:0)
Link: http://www.hmdb.ca/metabolites/HMDB11881
